Disease: syndactyly
Species: Drosophila melanogaster
Database: Alliance of Genome Resources disease annotations
Description: A synostosis that results in the fusion of two or more digits.
Identifier: DOID:11193
Synonyms: polysyndactyly; symphalangism; symphalangy; syndactylia; syndactylias; webbing of digits
Parent terms: is a synostosis; is a Congenital Limb Deformities
Child terms with annotated genes: popliteal pterygium syndrome (1); Timothy syndrome (1); sclerosteosis (1); cleft lip-palate-ectodermal dysplasia syndrome (1); periventricular nodular heterotopia 7 (1); orofacial cleft 7 (1); LADD syndrome (3); Fraser syndrome (1); Cenani-Lenz syndactyly syndrome (1); congenital heart defects, hamartomas of tongue, and polysyndactyly (1); syndactyly type 8 (1); syndactyly type 1 (1); syndactyly type 4 (2); syndactyly-telecanthus-anogenital and renal malformations syndrome (1); acrocephalosyndactylia (6)
Evidence codes: IEA electronic annotation

Associated genes (2):
- ci (cubitus interruptus): implicated via orthology, IEA based on GLI3 (Hsa)
- smo (smoothened): implicated via orthology, IEA based on SMO (Hsa)

Further genes annotated to more specific terms (16):
- bnl (branchless)
- btl (breathless)
- Ca-alpha1D (Ca[2+]-channel protein alpha[[1]] subunit D)
- Fas3 (Fasciclin 3)
- frtz (fritz)
- Grip (Glutamate receptor interacting protein)
- hh (hedgehog)
- htl (heartless)
- IKKbeta (I-kappaB kinase beta)
- koko (kokopelli)
- lili (lilipod)
- Lrp4 (LDL receptor related protein 4)
- Megf8 (Multiple EGF like domains 8)
- Nedd4 (Nedd4)
- Rab23 (Rab23)
- twi (twist)
